alpha-1,3-mannosyltransferase activity
Gallus gallus, Gene Ontology annotations

Catalysis of the transfer of a mannose residue to an oligosaccharide, forming an alpha-(1->3) linkage.

Identifier: GO:0000033
Parent terms: is a mannosyltransferase activity
Child terms with annotated genes: GDP-Man:Man(1)GlcNAc(2)-PP-Dol alpha-1,3-mannosyltransferase activity (1)
Aspect: molecular function
Evidence codes: IBA biological aspect of ancestor; IEA electronic annotation

Genes annotated directly (1):
- ALG2 (ALG2, alpha-1,3/1,6-mannosyltransferase): enables, IBA; IEA
